GO term: sorting endosome
Species: Bos taurus
Database: Gene Ontology annotations
Description: A multivesicular body surrounded by and connected with multiple tubular compartments with associated vesicles.
Identifier: GO:0097443
Parent terms: is a endosome
Aspect: cellular component
Evidence codes: IEA electronic annotation

Genes annotated directly (3):
- KDR (kinase insert domain receptor): located in, IEA
- LDLR (low density lipoprotein receptor): located in, IEA
- PTPN1 (protein tyrosine phosphatase non-receptor type 1): located in, IEA
